Organism: Homo sapiens
Source: DISEASES (Jensen lab), knowledge channel; confidence from 1 to 5

Genes annotated directly (1):
- SHOX (SHOX homeobox): confidence 5, MedlinePlus

Term: Leri-Weill dyschondrosteosis
An osteochondrodysplasia characterized by abnormal shortening of the forearms and lower legs, abnormal misalignment of the wrist (Madelung deformity of the wrist), and associated short stature and has material basis in heterozygous defects in the pseudoautosomal genes SHOX or SHOXY or by deletion of the SHOX downstream regulatory domain.
Identifier: DOID:0060847
Synonyms: Leri-Weil syndrome; LWD; Léri-Weill dyschondrosteosis
Parent terms: is a osteochondrodysplasia; is a Growth Disorders
